neural crest cell migration
Rattus norvegicus, Gene Ontology annotations

The characteristic movement of cells from the dorsal ridge of the neural tube to a variety of locations in a vertebrate embryo.

Identifier: GO:0001755
Parent terms: is a mesenchymal cell migration; part of neural crest cell development
Child terms with annotated genes: neural crest cell migration involved in heart formation (1); cardiac neural crest cell migration involved in outflow tract morphogenesis (7); trunk neural crest cell migration (4); neural crest cell migration involved in autonomic nervous system development (7)
Aspect: biological process
Evidence codes: IBA biological aspect of ancestor; IEA electronic annotation; IMP mutant phenotype; ISO sequence orthology; ISS sequence or structural similarity

Genes annotated directly (15):
- Coro1c (coronin 1C): involved in, IEA; ISO
- Erbb4 (erb-b2 receptor tyrosine kinase 4): involved in, ISS; ISO
- Fn1 (fibronectin 1): involved in, ISO
- Gdnf (glial cell derived neurotrophic factor): acts upstream of or within, ISO | involved in, ISS
- Gfap (glial fibrillary acidic protein): involved in, IEA; ISO
- Htr2b (5-hydroxytryptamine receptor 2B): involved in, ISS; ISO
- Nrp1 (neuropilin 1): involved in, IBA
- Pax6 (paired box 6): involved in, IMP PMID:9079035
- Phactr4 (phosphatase and actin regulator 4): involved in, IEA; ISO
- Radil (Rap associating with DIL domain): involved in, IBA
- Sema3c (semaphorin 3C): acts upstream of or within, ISO | involved in, IBA
- Sema3d (semaphorin 3D): involved in, IBA
- Shh (sonic hedgehog signaling molecule): acts upstream of or within, ISO | involved in, ISS
- Sox10 (SRY-box transcription factor 10): involved in, IBA; IEA; ISO
- Sox8 (SRY-box transcription factor 8): involved in, ISS; IEA; ISO

Genes annotated directly: acts upstream of or within, ISO (21):
Lama5, Acvr1, Zeb2, Ednrb, Pax3, Hif1a, Smo, Nrtn, Efnb1, Cfl1, Tbx1, Ankrd11, Ovol2, Fgf19, Sema3f, Isl1, Nrp2, Edn3, Ret, Kitlg, Gbx2

Further genes annotated to more specific terms (9):
- Cdc42 (cell division cycle 42)
- Edn1 (endothelin 1)
- Ednra (endothelin receptor type A)
- Folr1 (folate receptor alpha)
- Hand2 (heart and neural crest derivatives expressed 2)
- Phox2b (paired-like homeobox 2b)
- Pitx2 (paired-like homeodomain 2)
- Sema3a (semaphorin 3A)
- Twist1 (twist family bHLH transcription factor 1)
